# Nicolaides-Baraitser syndrome

Organism: Drosophila melanogaster
Source: Alliance of Genome Resources disease annotations
Evidence codes: IEA electronic annotation

A syndrome that is characterized by severely impaired intellectual development, early-onset seizures, short stature, dysmorphic facial features, and sparse hair and that has material basis in heterozygous mutation in the SMARCA2 gene on chromosome 9p24.

Associated genes (1):
- brm (brahma): implicated, CEC (P{TRiP.GL00090}unspecified) PMID:37036413; CEA (P{TRiP.GL00090}unspecified) PMID:37036413 | implicated via orthology, IEA based on SMARCA2 (Hsa)

Identifier: DOID:0081441
Synonyms: intellectual disability-sparse hair-brachydactyly syndrome; NBS; NCBRS; sparse hair and mental retardation; sparse hair-impaired intellectual development syndrome
Parent terms: is a autosomal dominant disease; is a intellectual disability; is a syndrome; is a hypotrichosis; is a Congenital Foot Deformities; is a Facies
